Relations of Homo sapiens HSPB1 in curated interaction databases, through Pathway Commons (part 1 of 2)

HSPB1 interacts with AAR2 (BioGRID) [PMID 28515276]; AARSD1 (IntAct/BioGRID) [PMID 25036637]; AATK (IntAct/BioGRID) [PMID 25852190]; ABCD3 (BioGRID) [PMID 30669930]; ABCG2 (BioGRID) [PMID 32645369]; ABI1 (IntAct/BioGRID) [PMID 31980649]; ACADM (BioGRID) [PMID 30669930]; ACAP2 (IntAct/BioGRID) [PMID 25277244]; ACAT1 (BioGRID) [PMID 35831314]; ACBD6 (IntAct/BioGRID) [PMID 25277244]; ACTC1 (HPRD) [PMID 12087068]; ACTN1 (IntAct/BioGRID) [PMID 25277244]; ACTN2 (IntAct/BioGRID) [PMID 25277244]; ACTN4 (IntAct/BioGRID) [PMID 25277244]; ADAMTSL4 (IntAct) [PMID 32814053]; ADCY9 (IntAct/BioGRID) [PMID 25277244]; ADD3 (IntAct/BioGRID) [PMID 25277244]; ADPRS (IntAct/BioGRID) [PMID 25277244]; ADSS2 (BioGRID) [PMID 27684187]; AGAP3 (IntAct/BioGRID) [PMID 25277244]; AGAP4 (IntAct/BioGRID) [PMID 25277244]; AGAP5 (IntAct/BioGRID) [PMID 25277244]; AGAP7P (IntAct/BioGRID) [PMID 25277244]; AGAP9 (IntAct) [PMID 25277244]; AGRN (BioGRID) [PMID 29872149].
HSPB1 interacts with AHCY (BioGRID) [PMID 26344197]; AHNAK (BioGRID) [PMID 26344197, 35831314]; AIFM1 (BioGRID) [PMID 30669930]; AKAP8 (BioGRID) [PMID 30669930]; AKAP8L (BioGRID) [PMID 30669930]; AKT1 (IntAct/BioGRID) [PMID 11042204, 12740362, 17510053, 23397142, 31980649]; ALB (BioGRID) [PMID 31536960]; ALG9 (BioGRID) [PMID 35271311]; ALPI (IntAct/BioGRID) [PMID 25277244]; AMBRA1 (BioGRID) [PMID 30166453]; AMD1 (IntAct/BioGRID) [PMID 25277244]; ANAPC7 (IntAct/BioGRID) [PMID 25277244]; ANG (IntAct) [PMID 28777577]; ANK1 (IntAct/BioGRID) [PMID 25277244]; ANKRD13D (IntAct) [PMID 32814053]; ANKRD44 (IntAct) [PMID 32814053]; ANKRD7 (IntAct/BioGRID) [PMID 25277244]; ANLN (BioGRID) [PMID 31586073]; ANP32B (IntAct) [PMID 32814053]; ANXA1 (IntAct/BioGRID) [PMID 25277244]; ANXA5 (IntAct) [PMID 32814053]; ANXA8 (IntAct) [PMID 32814053]; AP2B1 (IntAct/BioGRID) [PMID 25277244]; APP (IntAct) [PMID 30664241, 32814053]; APPL1 (IntAct/BioGRID) [PMID 23414517].
HSPB1 interacts with AQP8 (IntAct) [PMID 32814053]; AR (BioGRID) [PMID 17974989, 32814769]; ARAF (IntAct/BioGRID) [PMID 25852190]; ARFGAP3 (IntAct) [PMID 32814053]; ARHGAP28 (IntAct) [PMID 25277244]; ARHGDIA (BioGRID) [PMID 26344197]; ARHGEF7 (IntAct/BioGRID) [PMID 25277244]; ARIH1 (IntAct/BioGRID) [PMID 25277244]; ARMC6 (IntAct/BioGRID) [PMID 26496610]; ARMT1 (IntAct/BioGRID) [PMID 25277244]; ARNT (BioGRID) [PMID 27684187]; ARNT2 (IntAct) [PMID 32814053]; ARRDC5 (IntAct/BioGRID) [PMID 25277244]; ASB10 (BioGRID) [PMID 24337577]; ASB17 (BioGRID) [PMID 24337577]; ASB3 (IntAct) [PMID 32814053]; ASB4 (BioGRID) [PMID 24337577]; ASB6 (BioGRID) [PMID 24337577]; ASCL4 (IntAct) [PMID 32814053]; ASIC4 (IntAct) [PMID 32814053]; ASXL1 (BioGRID) [PMID 32683582]; ATF1 (BioGRID) [PMID 29884807]; ATF2 (IntAct/BioGRID) [PMID 22304920]; ATIC (BioGRID) [PMID 26344197]; ATP2A2 (BioGRID) [PMID 30669930].
HSPB1 interacts with ATP5F1A (BioGRID) [PMID 30669930, 35831314]; ATP6V1B1 (IntAct) [PMID 32814053]; ATXN1 (IntAct/BioGRID) [PMID 25959826]; ATXN10 (IntAct/BioGRID) [PMID 25277244]; ATXN3 (BioGRID) [PMID 30455355]; AURKB (BioGRID) [PMID 31586073]; AURKC (IntAct/BioGRID) [PMID 32707033]; BAD (IntAct/BioGRID) [PMID 31980649]; BAG2 (BioGRID) [PMID 30669930]; BAG3 (IntAct/BioGRID) [PMID 25036637, 25277244, 26496610, 30559338, 32814053, 35066290]; BAG6 (IntAct) [PMID 32814053]; BAK1 (IntAct) [PMID 32814053]; BCL2L1 (BioGRID) [PMID 27684187]; BECN1 (IntAct) [PMID 32814053]; BICDL1 (IntAct/BioGRID) [PMID 25277244]; BIRC3 (BioGRID) [PMID 30948266]; BLK (IntAct/BioGRID) [PMID 31980649]; BMF (IntAct) [PMID 32814053]; BMI1 (IntAct) [PMID 34316702]; BRAF (IntAct/BioGRID) [PMID 27684187, 31980649]; BRCA1 (BioGRID) [PMID 26831064]; BRD4 (IntAct/BioGRID) [PMID 22761572, 32416067]; BRF2 (IntAct) [PMID 17353931]; BRWD1 (IntAct) [PMID 32814053]; BTF3 (BioGRID) [PMID 33644029].
HSPB1 interacts with BTRC (BioGRID) [PMID 25900982]; BUB1B (IntAct/BioGRID) [PMID 25852190]; BVES (IntAct/BioGRID) [PMID 25277244]; C11orf54 (IntAct) [PMID 32814053]; C11orf98 (BioGRID) [PMID 25277244]; C2orf73 (IntAct/BioGRID) [PMID 25277244]; C8orf48 (IntAct) [PMID 32814053]; CALR (IntAct/BioGRID) [PMID 25277244]; CAMK1 (IntAct/BioGRID) [PMID 25277244]; CAMK2A (IntAct/BioGRID) [PMID 31980649]; CAMKK1 (IntAct) [PMID 32814053]; CAPN10 (IntAct) [PMID 32814053]; CARHSP1 (BioGRID) [PMID 26344197]; CASP3 (BioGRID) [PMID 22238643]; CASP9 (IntAct/BioGRID) [PMID 31980649]; CAST (BioGRID) [PMID 35831314]; CAV1 (IntAct/BioGRID) [PMID 31980649]; CAV2 (IntAct/BioGRID) [PMID 31980649]; CBL (BioGRID) [PMID 36470425]; CBX1 (IntAct/BioGRID) [PMID 25277244]; CCDC196 (IntAct) [PMID 32814053]; CCDC32 (IntAct/BioGRID) [PMID 25277244]; CCDC70 (IntAct/BioGRID) [PMID 25277244]; CCHCR1 (IntAct/BioGRID) [PMID 25277244]; CCNC (IntAct/BioGRID) [PMID 25277244].
HSPB1 interacts with CCND2 (BioGRID) [PMID 27371349]; CCNDBP1 (IntAct/BioGRID) [PMID 25277244]; CCNF (BioGRID) [PMID 33729478, 36114006]; CCNO (IntAct/BioGRID) [PMID 25277244]; CCNT1 (BioGRID) [PMID 27684187]; CDC123 (IntAct/BioGRID) [PMID 25277244]; CDC42 (IntAct/BioGRID) [PMID 31980649]; CDC5L (IntAct/BioGRID) [PMID 20467437]; CDC73 (BioGRID) [PMID 27462432]; CDK1 (BioGRID) [PMID 26344197, 30669930]; CDK5RAP3 (IntAct/BioGRID) [PMID 25277244]; CDK9 (BioGRID) [PMID 26209609]; CDKL3 (IntAct/BioGRID) [PMID 32707033]; CENPK (IntAct/BioGRID) [PMID 25277244]; CEP57 (BioGRID) [PMID 23443559]; CEP78 (IntAct/BioGRID) [PMID 25277244]; CETN3 (IntAct/BioGRID) [PMID 25277244]; CFAP251 (IntAct/BioGRID) [PMID 25277244]; CFTR (IntAct/BioGRID) [PMID 17110338, 23155000, 26618866, 26627832, 29924966, 36012204]; CGAS (BioGRID) [PMID 30471916]; CHCHD3 (BioGRID) [PMID 30669930]; CHMP4B (BioGRID) [PMID 31586073]; CHUK (BioGRID) [PMID 16840786]; CIAO1 (IntAct) [PMID 17353931]; CIAO2B (IntAct) [PMID 32814053].
HSPB1 interacts with CIT (BioGRID) [PMID 31586073]; CLCN3 (IntAct/BioGRID) [PMID 25277244]; CLIP3 (IntAct) [PMID 32814053]; CLU (BioGRID) [PMID 30669930]; CLUAP1 (BioGRID) [PMID 29615496]; CNST (IntAct) [PMID 32814053]; COPS3 (IntAct) [PMID 32814053]; COPS5 (IntAct/BioGRID) [PMID 21145461]; COPS7B (IntAct) [PMID 32814053]; CPSF3 (IntAct/BioGRID) [PMID 25277244]; CREBBP (BioGRID) [PMID 30780033]; CRK (IntAct/BioGRID) [PMID 22939629, 31980649]; CRLF3 (IntAct) [PMID 32814053]; CRNKL1 (IntAct/BioGRID) [PMID 25277244]; CRYAA (IntAct/BioGRID/HPRD) [PMID 11700327, 12601044, 24453475, 32814053, 33961781]; CRYAB (IntAct/DIP/BioGRID/HPRD) [PMID 1560006, 11700327, 12601044, 17916631, 18330356, 20863832 and 6 more]; CRYBB2 (IntAct/BioGRID/HPRD) [PMID 11700327]; CRYGC (BioGRID/HPRD) [PMID 11700327, 12601044]; CS (BioGRID) [PMID 10383393, 28130664]; CSK (IntAct/BioGRID) [PMID 31980649]; CSNK2A1 (BioGRID) [PMID 30279146]; CSNK2A2 (BioGRID) [PMID 30279146]; CSRP1 (BioGRID) [PMID 26344197]; CSTA (IntAct) [PMID 32814053]; CT55 (IntAct) [PMID 25277244].
HSPB1 interacts with CTBP1 (IntAct) [PMID 31041561]; CTNNB1 (BioGRID) [PMID 27684187]; CUL3 (IntAct/BioGRID) [PMID 21145461, 35563538]; CYC1 (BioGRID) [PMID 30669930]; CYCS (IntAct/BioGRID/HPRD) [PMID 10980706, 11784858]; CYLD (BioGRID) [PMID 27591049]; DAXX (IntAct/BioGRID/HPRD) [PMID 11003656, 11193028, 15911090, 25241761, 31615977]; DCAF8 (IntAct) [PMID 32814053]; DDX24 (BioGRID) [PMID 35864588]; DDX39A (IntAct) [PMID 32814053]; DDX39B (BioGRID) [PMID 32989256]; DES (IntAct/BioGRID) [PMID 25277244]; DFFA (IntAct/BioGRID) [PMID 25277244]; DHX15 (BioGRID) [PMID 35831314]; DLST (IntAct/BioGRID) [PMID 29128334]; DMAP1 (IntAct/BioGRID) [PMID 25277244]; DMWD (IntAct/BioGRID) [PMID 19615732]; DNAJC11 (BioGRID) [PMID 30669930]; DNAJC21 (IntAct/BioGRID) [PMID 25277244]; DOK2 (IntAct/BioGRID) [PMID 31980649]; DOK3 (IntAct) [PMID 32814053]; DPYSL5 (IntAct) [PMID 32814053]; DUSP1 (IntAct/BioGRID) [PMID 31980649]; DUSP16 (BioGRID) [PMID 27432908, 33961781]; DUSP4 (IntAct/BioGRID) [PMID 31980649].
HSPB1 interacts with DUSP6 (IntAct/BioGRID) [PMID 31980649]; DUT (BioGRID) [PMID 26344197]; DYNC1H1 (BioGRID) [PMID 35271311]; DYRK3 (IntAct/BioGRID) [PMID 32707033]; E2F6 (IntAct/BioGRID) [PMID 27705803]; ECPAS (IntAct/BioGRID) [PMID 25277244]; ECT2 (BioGRID) [PMID 31586073]; EDEM3 (BioGRID) [PMID 28366632]; EEF1A1 (BioGRID) [PMID 26344197, 35831314]; EEF1AKMT3 (BioGRID) [PMID 33961781]; EEF1B2 (BioGRID) [PMID 26344197]; EEF1D (BioGRID) [PMID 26344197]; EEF2 (BioGRID) [PMID 35831314]; EFTUD2 (IntAct/BioGRID) [PMID 22365833, 28515276]; EGFR (IntAct/BioGRID) [PMID 15657067, 23397142, 24189400]; EHD1 (IntAct/BioGRID) [PMID 25277244]; EIF1AX (IntAct/BioGRID) [PMID 25277244]; EIF2S1 (IntAct/BioGRID) [PMID 25277244]; EIF3F (IntAct) [PMID 32814053]; EIF3M (IntAct/BioGRID) [PMID 25277244]; EIF4A2 (IntAct/BioGRID) [PMID 25277244]; EIF4B (BioGRID) [PMID 26344197]; EIF4G1 (IntAct/HPRD) [PMID 10859165]; EIF4G2 (IntAct/BioGRID) [PMID 25277244]; EIF4G3 (IntAct/BioGRID) [PMID 25277244].
HSPB1 interacts with EIF5 (IntAct/BioGRID) [PMID 25277244]; ELANE (BioGRID) [PMID 31536960]; ELAPOR1 (IntAct) [PMID 32814053]; ELK1 (IntAct/BioGRID) [PMID 31980649]; ELK4 (IntAct/BioGRID) [PMID 31980649]; EMD (BioGRID) [PMID 30669930]; ENPP2 (IntAct/BioGRID) [PMID 25277244]; EPB41L1 (IntAct/BioGRID) [PMID 25277244]; EPB41L2 (IntAct/BioGRID) [PMID 25277244]; EPB41L3 (IntAct/BioGRID) [PMID 25277244]; ERCC5 (IntAct/BioGRID) [PMID 25277244]; ERICH6 (IntAct/BioGRID) [PMID 25277244]; ERLIN1 (BioGRID) [PMID 30669930]; ERLIN2 (BioGRID) [PMID 30669930]; ERP29 (BioGRID) [PMID 25277244, 26344197]; ESR1 (BioGRID) [PMID 20348541, 23576398]; ESRP1 (IntAct) [PMID 32814053]; ETS1 (BioGRID) [PMID 31615977]; EZH2 (BioGRID) [PMID 24457600, 36517590]; F13A1 (IntAct/DIP/BioGRID) [PMID 7915282, 23397142]; FAHD1 (IntAct) [PMID 32814053]; FAM117B (IntAct) [PMID 32814053]; FAM135B (IntAct) [PMID 32814053]; FAM163A (IntAct) [PMID 32814053]; FAM98C (IntAct) [PMID 32814053].
HSPB1 interacts with FAM9A (IntAct) [PMID 32814053]; FANCD2 (BioGRID) [PMID 31180492]; FANCG (IntAct) [PMID 32814053]; FANK1 (IntAct) [PMID 32814053]; FBP2 (IntAct) [PMID 32814053]; FGR (IntAct/BioGRID) [PMID 31980649]; FKBP4 (IntAct/BioGRID) [PMID 25277244]; FLNB (IntAct/BioGRID) [PMID 25277244]; FN1 (BioGRID) [PMID 19738201]; FOLR1 (BioGRID) [PMID 34185411]; FTH1 (IntAct/BioGRID) [PMID 25277244]; FUS (BioGRID) [PMID 29884807]; FXR1 (IntAct/BioGRID) [PMID 21653829, 25277244]; FXR2 (IntAct/BioGRID) [PMID 21653829]; FZR1 (BioGRID) [PMID 33306668]; G3BP1 (BioGRID) [PMID 35271311]; G6PD (IntAct/BioGRID) [PMID 21157431, 26344197, 35831314]; GAB2 (IntAct/BioGRID) [PMID 31980649]; GABARAPL1 (IntAct) [PMID 20562859]; GABARAPL2 (IntAct) [PMID 20562859]; GAPDH (BioGRID) [PMID 35831314]; GAPVD1 (IntAct/BioGRID) [PMID 25277244]; GARIN2 (IntAct/BioGRID) [PMID 25277244]; GARS1 (IntAct/BioGRID) [PMID 25277244, 30669930]; GATA1 (IntAct/BioGRID) [PMID 20410505, 32814053].
HSPB1 interacts with GATA4 (BioGRID) [PMID 35182466]; GCN1 (BioGRID) [PMID 30669930]; GDI2 (IntAct/BioGRID) [PMID 25277244, 26344197]; GEMIN4 (BioGRID) [PMID 30669930]; GET4 (IntAct) [PMID 25036637]; GFOD1 (IntAct) [PMID 32814053]; GFPT1 (BioGRID) [PMID 30669930]; GLMN (IntAct/BioGRID) [PMID 25277244]; GLO1 (BioGRID) [PMID 26344197]; GLOD4 (BioGRID) [PMID 26344197]; GLUD1 (BioGRID) [PMID 30669930]; GMPS (BioGRID) [PMID 26344197]; GNPAT (IntAct/BioGRID) [PMID 25277244]; GOLGA2P5 (IntAct) [PMID 32814053]; GOLGA8A (IntAct/BioGRID) [PMID 25277244]; GPANK1 (IntAct) [PMID 32814053]; GPR141 (IntAct) [PMID 32814053]; GPSM3 (IntAct) [PMID 32814053]; GRB10 (IntAct/BioGRID) [PMID 31980649]; GRB2 (IntAct/BioGRID) [PMID 12577067, 31980649]; GRIPAP1 (IntAct/BioGRID) [PMID 25277244]; GRK3 (IntAct/BioGRID) [PMID 25277244]; GRPEL1 (BioGRID) [PMID 26344197]; GSTO1 (IntAct/BioGRID) [PMID 25277244]; GTSF1 (IntAct/BioGRID) [PMID 25277244].
HSPB1 interacts with GUCA1A (IntAct/BioGRID) [PMID 25277244]; H4C1 (BioGRID) [PMID 30804502]; H4C11 (BioGRID) [PMID 30804502]; H4C12 (BioGRID) [PMID 30804502]; H4C13 (BioGRID) [PMID 30804502]; H4C14 (BioGRID) [PMID 30804502]; H4C15 (BioGRID) [PMID 30804502]; H4C16 (BioGRID) [PMID 30804502]; H4C2 (BioGRID) [PMID 30804502]; H4C3 (BioGRID) [PMID 30804502]; H4C4 (BioGRID) [PMID 30804502]; H4C5 (BioGRID) [PMID 30804502]; H4C6 (BioGRID) [PMID 30804502]; H4C8 (BioGRID) [PMID 30804502]; H4C9 (BioGRID) [PMID 30804502]; HADHA (BioGRID) [PMID 30669930]; HAUS1 (BioGRID) [PMID 23443559]; HAUS8 (IntAct/BioGRID) [PMID 25277244]; HAX1 (BioGRID) [PMID 30669930]; HCK (IntAct/BioGRID) [PMID 31980649]; HDAC1 (IntAct/BioGRID) [PMID 31980649, 34709266]; HDAC4 (BioGRID) [PMID 27684187]; HDAC6 (BioGRID) [PMID 22238643, 35676659]; HDLBP (IntAct/BioGRID) [PMID 25277244]; HECTD1 (IntAct/BioGRID) [PMID 25277244].
HSPB1 interacts with HINFP (IntAct) [PMID 25277244]; HMGN5 (BioGRID) [PMID 26344197]; HNRNPA1 (BioGRID) [PMID 25324306]; HNRNPA2B1 (IntAct/BioGRID) [PMID 25277244, 35831314]; HNRNPD (BioGRID) [PMID 18573886, 21245386, 23530064]; HNRNPDL (BioGRID) [PMID 35831314]; HNRNPF (IntAct/BioGRID) [PMID 25277244, 35831314]; HNRNPH1 (BioGRID) [PMID 26344197, 35831314]; HNRNPH2 (IntAct/BioGRID) [PMID 25277244, 26344197]; HNRNPH3 (BioGRID) [PMID 26344197]; HNRNPU (IntAct/BioGRID) [PMID 25277244]; HSF1 (IntAct/BioGRID) [PMID 19597476, 25036637]; HSP90AA1 (IntAct/BioGRID) [PMID 25277244, 27187154]; HSP90AB1 (IntAct/BioGRID) [PMID 25277244]; HSPA1A (BioGRID/HPRD) [PMID 17184779, 35831314]; HSPA1B (BioGRID/HPRD) [PMID 17184779, 35831314]; HSPA4 (IntAct/BioGRID) [PMID 25277244, 27187154]; HSPA5 (IntAct/BioGRID/HPRD) [PMID 17184779, 25277244, 35831314, 36042349]; HSPA7 (BioGRID) [PMID 35831314]; HSPA8 (BioGRID) [PMID 26344197, 32687490, 35831314]; HSPA9 (BioGRID/HPRD) [PMID 17184779, 26344197, 35831314]; HSPB2 (BioGRID) [PMID 33961781]; HSPB6 (IntAct/BioGRID) [PMID 26186194, 28514442, 33961781]; HSPB8 (BIND/IntAct/BioGRID/HPRD) [PMID 11342557, 14594798, 15122253, 30669930]; HSPBAP1 (IntAct) [PMID 32814053].
HSPB1 interacts with HSPD1 (BioGRID) [PMID 35831314]; HTT (IntAct/BioGRID) [PMID 25959826]; HUWE1 (IntAct/BioGRID) [PMID 25147182, 25277244]; HYPK (BioGRID) [PMID 23272104]; IARS2 (IntAct/BioGRID) [PMID 25277244]; IGBP1 (IntAct/BioGRID) [PMID 25277244]; IGSF21 (IntAct/BioGRID) [PMID 16169070]; IKBKB (BioGRID) [PMID 16840786]; IL16 (IntAct) [PMID 32814053]; ILF3 (BioGRID) [PMID 35831314]; ILK (IntAct/BioGRID) [PMID 17353931, 25852190]; IMMT (BioGRID) [PMID 30669930]; INPP5K (IntAct/BioGRID) [PMID 25277244]; INS (BioGRID) [PMID 10383393]; IPO7 (BioGRID) [PMID 26344197]; IQCB1 (IntAct/BioGRID) [PMID 21565611]; IQUB (IntAct) [PMID 32814053]; IRAK1 (IntAct/BioGRID) [PMID 25852190]; IRS4 (IntAct/BioGRID) [PMID 25036637]; ISG15 (BioGRID) [PMID 16815975, 33024031, 34599178]; ISG20L2 (IntAct/BioGRID) [PMID 25277244]; ITGA4 (BioGRID) [PMID 22623428]; ITGB1BP2 (IntAct) [PMID 32814053]; ITPA (BioGRID) [PMID 26344197]; JADE1 (IntAct/BioGRID) [PMID 24981860].
HSPB1 interacts with JMJD7 (IntAct) [PMID 32814053]; JPT1 (BioGRID) [PMID 26344197]; JPT2 (BioGRID) [PMID 26344197]; JUP (BioGRID) [PMID 27684187]; KANSL1 (IntAct/BioGRID) [PMID 25277244]; KBTBD4 (IntAct/BioGRID) [PMID 32814053, 33417871]; KCMF1 (IntAct/BioGRID) [PMID 25277244]; KCTD13 (IntAct) [PMID 32814053]; KCTD15 (IntAct) [PMID 32814053]; KCTD3 (IntAct/BioGRID) [PMID 25277244]; KDM1A (BioGRID) [PMID 34709266]; KDSR (IntAct) [PMID 32814053]; KIAA0408 (IntAct) [PMID 32814053]; KIAA1217 (BioGRID) [PMID 30669930]; KIAA1549 (BioGRID) [PMID 27684187, 31980649]; KIF14 (BioGRID) [PMID 31586073]; KIF20A (BioGRID) [PMID 31586073]; KIF23 (BioGRID) [PMID 31586073]; KLC1 (IntAct/BioGRID) [PMID 25277244]; KLF15 (IntAct) [PMID 32814053]; KLF3 (IntAct) [PMID 32814053]; KLHL20 (IntAct) [PMID 32814053]; KNSTRN (IntAct/BioGRID) [PMID 25277244]; KPNA3 (IntAct/BioGRID) [PMID 25277244]; KRAS (BioGRID) [PMID 27684187].
HSPB1 interacts with KRT17 (BioGRID) [PMID 29859926]; KRT18 (IntAct/BioGRID) [PMID 25277244]; KRT222 (IntAct) [PMID 32814053]; KRT72 (IntAct/BioGRID) [PMID 25277244]; KRTAP13-3 (IntAct) [PMID 32814053]; KRTAP19-7 (IntAct) [PMID 32814053]; KRTAP8-1 (IntAct) [PMID 32814053]; LASP1 (IntAct/BioGRID) [PMID 26344197, 32814053]; LATS1 (BioGRID) [PMID 35941108]; LBHD1 (IntAct) [PMID 25277244]; LBP (BioGRID) [PMID 21988832]; LBR (BioGRID) [PMID 30669930]; LCE3A (IntAct/BioGRID) [PMID 25036637]; LCK (IntAct/BioGRID) [PMID 31980649]; LENG8 (IntAct) [PMID 32814053]; LETM1 (BioGRID) [PMID 30669930]; LGALS7 (BioGRID) [PMID 24981860]; LGALS7B (BioGRID) [PMID 24981860]; LHX6 (IntAct) [PMID 32814053]; LIG1 (IntAct/BioGRID) [PMID 25277244]; LIMK2 (IntAct/BioGRID) [PMID 25852190]; LMBR1L (BioGRID) [PMID 31073040]; LNX2 (IntAct) [PMID 32814053]; LONRF1 (IntAct/BioGRID) [PMID 25277244]; LOXL2 (BioGRID) [PMID 31409639].
HSPB1 interacts with LOXL4 (IntAct) [PMID 32814053]; LPIN1 (IntAct) [PMID 32814053]; LRIF1 (BioGRID/HPRD) [PMID 16169070]; LRRC38 (BioGRID) [PMID 25277244]; LRRK2 (IntAct/BioGRID) [PMID 24725412, 29519959, 31046837]; LSM3 (IntAct/BioGRID) [PMID 25277244]; LUCAT1 (BioGRID) [PMID 30690837]; LUZP1 (IntAct/BioGRID) [PMID 25277244]; MAGEA6 (IntAct) [PMID 17353931]; MAGED1 (IntAct/BioGRID) [PMID 17353931]; MALT1 (IntAct) [PMID 32814053]; MAP1B (BioGRID) [PMID 30669930]; MAP1LC3A (IntAct) [PMID 20562859]; MAP1LC3B (IntAct/BioGRID) [PMID 20562859, 29149599, 33545068]; MAP2K1 (IntAct/BioGRID) [PMID 27684187, 31980649]; MAP2K3 (IntAct/BioGRID) [PMID 31980649]; MAP2K5 (IntAct/BioGRID) [PMID 31980649]; MAP3K5 (IntAct) [PMID 32814053]; MAP3K7 (BioGRID) [PMID 24686082]; MAP4 (BioGRID) [PMID 35831314]; MAPK14 (BioGRID) [PMID 10908726]; MAPK6 (IntAct/BioGRID) [PMID 26972000]; MAPK7 (IntAct/BioGRID) [PMID 31980649]; MAPKAPK2 (BIND/IntAct/BioGRID/HPRD) [PMID 7799959, 8774846, 8995385, 10383393, 10978313, 11042204 and 14 more]; MAPKAPK3 (IntAct/BioGRID/HPRD) [PMID 8774846, 21575178, 25241761].